Organism: Homo sapiens
Source: Harmonizome dataset TargetScan Predicted Conserved microRNA Targets
Set type: microRNA
Association: target gene-microRNA associations predicted using conserved miRNA seed sequences
Measurement: association by computational motif search

Genes (106):
- SH2D3C (SH2 domain containing 3C)
- INPP5D (inositol polyphosphate-5-phosphatase D)
- SYNPO2 (synaptopodin 2)
- XIRP1 (xin actin binding repeat containing 1)
- KIAA1328 (KIAA1328)
- SYNGAP1 (synaptic Ras GTPase activating protein 1)
- FYCO1 (FYVE and coiled-coil domain autophagy adaptor 1)
- GAL3ST3 (galactose-3-O-sulfotransferase 3)
- ARAF (A-Raf proto-oncogene, serine/threonine kinase)
- SRRM4 (serine/arginine repetitive matrix 4)
- UQCRB (ubiquinol-cytochrome c reductase binding protein)
- TEX19 (testis expressed 19)
- ZSWIM4 (zinc finger SWIM-type containing 4)
- LRCH1 (leucine rich repeats and calponin homology domain containing 1)
- HDAC8 (histone deacetylase 8)
- FXYD7 (FXYD domain containing ion transport regulator 7)
- TIMM17B (translocase of inner mitochondrial membrane 17B)
- IGF2 (insulin like growth factor 2)
- PXN (paxillin)
- SOX12 (SRY-box transcription factor 12)
- DLG4 (discs large MAGUK scaffold protein 4)
- SCMH1 (Scm polycomb group protein homolog 1)
- ANKRD52 (ankyrin repeat domain 52)
- MRTFB (myocardin related transcription factor B)
- BCL2L1 (BCL2 like 1)
- RNF26 (ring finger protein 26)
- SFXN5 (sideroflexin 5)
- SIX3 (SIX homeobox 3)
- CFL1 (cofilin 1)
- AMIGO1 (adhesion molecule with Ig like domain 1)
- SZRD1 (SUZ RNA binding domain containing 1)
- CCAR2 (cell cycle and apoptosis regulator 2)
- PSAPL1 (prosaposin like 1)
- PTPRO (protein tyrosine phosphatase receptor type O)
- CADM4 (cell adhesion molecule 4)
- DNTTIP1 (deoxynucleotidyltransferase terminal interacting protein 1)
- UBALD1 (UBA like domain containing 1)
- FURIN (furin, paired basic amino acid cleaving enzyme)
- EIF2S1 (eukaryotic translation initiation factor 2 subunit alpha)
- TMEM255A (transmembrane protein 255A)
- CRTC3 (CREB regulated transcription coactivator 3)
- SLC2A4 (solute carrier family 2 member 4)
- DLX4 (distal-less homeobox 4)
- SLC45A3 (solute carrier family 45 member 3)
- CNIH2 (cornichon family AMPA receptor auxiliary protein 2)
- NFIX (nuclear factor I X)
- CPLX2 (complexin 2)
- COPS6 (COP9 signalosome subunit 6)
- PPP1R12C (protein phosphatase 1 regulatory subunit 12C)
- OTUB1 (OTU deubiquitinase, ubiquitin aldehyde binding 1)
- SUN2 (Sad1 and UNC84 domain containing 2)
- C1orf21 (chromosome 1 open reading frame 21)
- ACVR2B (activin A receptor type 2B)
- NRXN2 (neurexin 2)
- RALGPS1 (Ral GEF with PH domain and SH3 binding motif 1)
- MAP1LC3A (microtubule associated protein 1 light chain 3 alpha)
- PCDH1 (protocadherin 1)
- MMP16 (matrix metallopeptidase 16)
- COX10 (cytochrome c oxidase assembly factor heme A:farnesyltransferase COX10)
- ZNF512B (zinc finger protein 512B)
- HNRNPUL2 (heterogeneous nuclear ribonucleoprotein U like 2)
- EEF1A1 (eukaryotic translation elongation factor 1 alpha 1)
- ATP1B2 (ATPase Na+/K+ transporting subunit beta 2)
- OXSR1 (oxidative stress responsive kinase 1)
- SCN2B (sodium voltage-gated channel beta subunit 2)
- UBE2W (ubiquitin conjugating enzyme E2 W)
- PLEKHA6 (pleckstrin homology domain containing A6)
- HUWE1 (HECT, UBA and WWE domain containing E3 ubiquitin protein ligase 1)
- RAB3IL1 (RAB3A interacting protein like 1)
- NCDN (neurochondrin)
- FZD8 (frizzled class receptor 8)
- TP73 (tumor protein p73)
- CASKIN1 (CASK interacting protein 1)
- AGAP2 (ArfGAP with GTPase domain, ankyrin repeat and PH domain 2)
- TNFAIP8L2-SCNM1 (TNFAIP8L2-SCNM1 readthrough)
- SCNM1 (sodium channel modifier 1)
- ENG (endoglin)
- CISD3 (CDGSH iron sulfur domain 3)
- IGFBP5 (insulin like growth factor binding protein 5)
- SMG5 (SMG5 nonsense mediated mRNA decay factor)
- FBXO46 (F-box protein 46)
- RNASEH2C (ribonuclease H2 subunit C)
- AAK1 (AP2 associated kinase 1)
- PSMD9 (proteasome 26S subunit, non-ATPase 9)
- DDA1 (DET1 and DDB1 associated 1)
- ZFHX2 (zinc finger homeobox 2)
- SHB (SH2 domain containing adaptor protein B)
- MAZ (MYC associated zinc finger protein)
- ZNF385A (zinc finger protein 385A)
- ZBTB7A (zinc finger and BTB domain containing 7A)
- PBX2 (PBX homeobox 2)
- MAP1A (microtubule associated protein 1A)
- BACE1 (beta-secretase 1)
- STX1B (syntaxin 1B)
- RAP2B (RAP2B, member of RAS oncogene family)
- NPTXR (neuronal pentraxin receptor)
- PDE1B (phosphodiesterase 1B)
- ATXN7L3 (ataxin 7 like 3)
- NFIA (nuclear factor I A)
- LIMD2 (LIM domain containing 2)
- SAP30BP (SAP30 binding protein)
- CNP (2',3'-cyclic nucleotide 3' phosphodiesterase)
- ZNF592 (zinc finger protein 592)
- AMOTL1 (angiomotin like 1)
- ANTXR1 (ANTXR cell adhesion molecule 1)
- PTGIS (prostaglandin I2 synthase)

Set: hsa-miR-4664-5p
Link: http://www.targetscan.org/cgi-bin/targetscan/vert_70/targetscan.cgi?mirg=hsa-miR-4664-5p
